Severe Acute Respiratory Syndrome
Homo sapiens, Enrichr library DisGeNET

Set type: genes associated with a disease
Resource: https://www.disgenet.org

Genes (84):
- AGT (angiotensinogen)
- B2M (beta-2-microglobulin)
- ICAM3 (intercellular adhesion molecule 3)
- CCL5 (C-C motif chemokine ligand 5)
- FN1 (fibronectin 1)
- AHSA1 (activator of HSP90 ATPase activity 1)
- IL6 (interleukin 6)
- MERTK (MER proto-oncogene, tyrosine kinase)
- MBL2 (mannose binding lectin 2)
- GRAP2 (GRB2 related adaptor protein 2)
- FCER2 (Fc epsilon receptor II)
- MX1 (MX dynamin like GTPase 1)
- SH2D3A (SH2 domain containing 3A)
- IFNA1 (interferon alpha 1)
- MAPK1 (mitogen-activated protein kinase 1)
- FGL2 (fibrinogen like 2)
- TMPRSS2 (transmembrane serine protease 2)
- SEMA6A (semaphorin 6A)
- RB1 (RB transcriptional corepressor 1)
- ERVK-19 (endogenous retrovirus group K member 19, envelope)
- MASP2 (MBL associated serine protease 2)
- TRAF3 (TNF receptor associated factor 3)
- NFIC (nuclear factor I C)
- AHSG (alpha 2-HS glycoprotein)
- UBE2I (ubiquitin conjugating enzyme E2 I)
- GOT1 (glutamic-oxaloacetic transaminase 1)
- BST2 (bone marrow stromal cell antigen 2)
- ERVK-11 (endogenous retrovirus group K member 11)
- IFNA13 (interferon alpha 13)
- TPO (thyroid peroxidase)
- CXCL1 (C-X-C motif chemokine ligand 1)
- POLDIP2 (DNA polymerase delta interacting protein 2)
- BCL2L1 (BCL2 like 1)
- IFN1@ (interferon, type 1, cluster)
- IFNG (interferon gamma)
- GAPDH (glyceraldehyde-3-phosphate dehydrogenase)
- MYOM2 (myomesin 2)
- ACRV1 (acrosomal vesicle protein 1)
- IL2 (interleukin 2)
- ANPEP (alanyl aminopeptidase, membrane)
- IRF3 (interferon regulatory factor 3)
- CXCL6 (C-X-C motif chemokine ligand 6)
- IL12RB1 (interleukin 12 receptor subunit beta 1)
- TNF (tumor necrosis factor)
- ACE2 (angiotensin converting enzyme 2)
- CLEC4M (C-type lectin domain family 4 member M)
- AIMP2 (aminoacyl tRNA synthetase complex interacting multifunctional protein 2)
- PRRT2 (proline rich transmembrane protein 2)
- RBM45 (RNA binding motif protein 45)
- BAG3 (BAG cochaperone 3)
- OAS1 (2'-5'-oligoadenylate synthetase 1)
- HLA-A (major histocompatibility complex, class I, A)
- CTSL (cathepsin L)
- CD209 (CD209 molecule)
- GPT (glutamic--pyruvic transaminase)
- CXCL8 (C-X-C motif chemokine ligand 8)
- HLA-B (major histocompatibility complex, class I, B)
- ERVW-1 (endogenous retrovirus group W member 1, envelope)
- TMPRSS11D (transmembrane serine protease 11D)
- CALR (calreticulin)
- SARS1 (seryl-tRNA synthetase 1)
- VTN (vitronectin)
- NFKB1 (nuclear factor kappa B subunit 1)
- ACE (angiotensin I converting enzyme)
- CDSN (corneodesmosin)
- CXCL10 (C-X-C motif chemokine ligand 10)
- RNASE2 (ribonuclease A family member 2)
- GNL1 (G protein nucleolar 1)
- DDX1 (DEAD-box helicase 1)
- MIP (major intrinsic protein of lens fiber)
- PPIA (peptidylprolyl isomerase A)
- DPP4 (dipeptidyl peptidase 4)
- ATP6AP1 (ATPase H+ transporting accessory protein 1)
- CCL2 (C-C motif chemokine ligand 2)
- MBL3P (mannose-binding lectin family member 3, pseudogene)
- RNF19A (ring finger protein 19A, RBR E3 ubiquitin protein ligase)
- MAPK14 (mitogen-activated protein kinase 14)
- CR1 (complement C3b/C4b receptor 1 (Knops blood group))
- CRK (CRK proto-oncogene, adaptor protein)
- ADAM17 (ADAM metallopeptidase domain 17)
- BRD2 (bromodomain containing 2)
- IL10 (interleukin 10)
- HLA-DRB1 (major histocompatibility complex, class II, DR beta 1)
- IFNB1 (interferon beta 1)
